# OXIDOPAMINE

Organism: Homo sapiens
Source: Harmonizome dataset DGIdb Drug Targets 2026
Set type: drug
Association: protein-drug associations by data aggregation and curation
Measurement: association by data aggregation

A benzenetriol that is phenethylamine in which the hydrogens at positions 2, 4, and 5 on the phenyl ring are replaced by hydroxy groups. It occurs naturally in human urine, but is also produced as a metabolite of the drug DOPA (used for the treatment of Parkinson's disease). (Chemical Entities of Biological Interest Ontology, CHEBI_78741)

Genes (20):
- HPD (4-hydroxyphenylpyruvate dioxygenase)
- SYP (synaptophysin)
- SOAT1 (sterol O-acyltransferase 1)
- KCNA2 (potassium voltage-gated channel subfamily A member 2)
- ITGAM (integrin subunit alpha M)
- GNRH1 (gonadotropin releasing hormone 1)
- LPL (lipoprotein lipase)
- FAAH (fatty acid amide hydrolase)
- GRIA4 (glutamate ionotropic receptor AMPA type subunit 4)
- MAPK9 (mitogen-activated protein kinase 9)
- DDIT3 (DNA damage inducible transcript 3)
- MAPK10 (mitogen-activated protein kinase 10)
- THRB (thyroid hormone receptor beta)
- BDNF (brain derived neurotrophic factor)
- RECQL (RecQ like helicase)
- APEX1 (apurinic/apyrimidinic endodeoxyribonuclease 1)
- POLK (DNA polymerase kappa)
- PIK3CG (phosphatidylinositol-4,5-bisphosphate 3-kinase catalytic subunit gamma)
- DRD2 (dopamine receptor D2)
- VDR (vitamin D receptor)

Link: https://dgidb.org/results?searchType=drug&searchTerms=OXIDOPAMINE
